GO term: negative regulation of cell proliferation involved in heart morphogenesis
Species: Sus scrofa
Database: Gene Ontology annotations
Description: Any process that stops, prevents, or reduces the frequency, rate or extent of cell proliferation involved in heart morphogenesis.
Identifier: GO:2000137
Parent terms: is a negative regulation of cell population proliferation; is a regulation of cell proliferation involved in heart morphogenesis
Regulates: negatively regulates cell proliferation involved in heart morphogenesis
Aspect: biological process
Evidence codes: IEA electronic annotation

Genes annotated directly (1):
- NOTCH1 (notch receptor 1): involved in, IEA
